# Triangular epiphysis of the middle phalanx of the 2nd finger

Organism: Homo sapiens
Source: Human Phenotype Ontology gene annotations

Genes with this phenotype in their diseases (1):
- GDF5 (growth differentiation factor 5): brachydactyly type C (OMIM:113100, frequent)

Identifier: HP:0009523
Synonyms: Triangular end part of the middle bone of the index finger
Parent terms: is a Triangular epiphyses of the 2nd finger; is a Abnormality of the epiphysis of the middle phalanx of the 2nd finger; is a Triangular epiphyses of the middle phalanges of the hand
